# M2 macrophage, Blood vessel

Organism: Mus musculus
Source: CellMarker 2.0
Tissue: Blood vessel
Condition: normal

Marker genes (14):
- Wnt7b (WNT family member 7B): experiment (PMID 31685620)
- Retnla (resistin like alpha): reported as Fizz1; experiment (PMID 31685620)
- Ym1/2: experiment (PMID 31685620)
- Pdgfb (platelet derived growth factor subunit B): reported as PDGF-B; experiment (PMID 31685620)
- Nos2 (nitric oxide synthase 2, inducible): experiment (PMID 34142149)
- Cd163 (CD163 antigen): experiment (PMID 31685620)
- Il13 (interleukin 13): experiment (PMID 31685620)
- Mmp9 (matrix metallopeptidase 9): experiment (PMID 31685620)
- Wnt5a (WNT family member 5A): experiment (PMID 31685620)
- Arg1 (arginase, liver): experiment (PMID 34142149)
- Mrc1 (mannose receptor, C type 1): reported as CD206; experiment (PMID 31685620)
- Il4 (interleukin 4): experiment (PMID 31685620)
- Il10 (interleukin 10): experiment (PMID 31685620)
- Mmp12 (matrix metallopeptidase 12): experiment (PMID 31685620)

Cell Ontology: CL:0000890
Papers: RIP1 kinase mediates angiogenesis by modulating macrophages in experimental neovascularization. Proceedings of the National Academy of Sciences of the United States of America 2019 (PMID 31685620) | Efficacy and limitations of senolysis in atherosclerosis. Cardiovascular research 2021 (PMID 34142149)
